MP_ABNORMAL_BICARBONATE_HOMEOSTASIS
Mus musculus, MSigDB 2026.2.Mm, Mammalian Phenotype Ontology

anomaly in the processes involved in the maintenance of an internal equilibrium of bicarbonate within the body or between a cell and its external environment; bicarbonate is a polyatomic anion with the chemical formula HCO3- that serves a crucial role in the physiological pH buffering system

Exact source: MP:0031393

Members (20):
- Atp6v1b1 (ATPase, H+ transporting, lysosomal V1 subunit B1)
- Bsnd (barttin CLCNK type accessory beta subunit)
- Cacna1c (calcium channel, voltage-dependent, L type, alpha 1C subunit)
- Car2
- Cldn17 (claudin 17)
- Edn2 (endothelin 2)
- Emc10 (ER membrane protein complex subunit 10)
- Klhl3 (kelch-like 3)
- Lrba (LPS-responsive beige-like anchor)
- Nos1 (nitric oxide synthase 1, neuronal)
- Oxgr1 (oxoglutarate (alpha-ketoglutarate) receptor 1)
- Scnn1g (sodium channel, nonvoltage-gated 1 gamma)
- Slc26a4 (solute carrier family 26, member 4)
- Slc26a7 (solute carrier family 26, member 7)
- Slc4a1 (solute carrier family 4 (anion exchanger), member 1)
- Slc4a4 (solute carrier family 4 (anion exchanger), member 4)
- Slc4a5 (solute carrier family 4, sodium bicarbonate cotransporter, member 5)
- Slc9a8 (solute carrier family 9 (sodium/hydrogen exchanger), member 8)
- Wnk4 (WNK lysine deficient protein kinase 4)
- Wwox (WW domain-containing oxidoreductase)
